Organism: Rattus norvegicus
Source: Rat Genome Database disease ontology annotations
Evidence codes: ISO sequence orthology

Genes annotated directly (1):
- Creld1 (CRELD disulfide isomerase 1): ISO from ClinVar PMID:25741868 | susceptibility, ISO from OMIM

Disease: Jeffries-Lakhani Neurodevelopmental Syndrome
An autosomal recessive disorder characterized by hypotonia, early-onset seizures, and global developmental delay apparent from infancy. Caused by homozygous or compound heterozygous mutations in the CRELD1 gene on chromosome 3p25.
Identifier: DOID:9003629
Synonyms: JELANS
Parent terms: is a Neurodevelopmental Disorders
